Organism: Homo sapiens
Source: Harmonizome dataset CTD Gene-Chemical Interactions
Set type: chemical
Association: gene-chemical associations by manual literature curation
Measurement: association by literature curation

Genes (8):
NFE2L2, RELA, CASP3, KCNH2, TNFSF11, HMOX1, AKT1, PGR

Gene list: ginsenoside Rb1
A ginsenoside found in Panax ginseng and Panax japonicus var. major that is ginsenoside Rd in which the beta-D-glucopyranoside group at position 20 is replaced by a beta-D-glucopyranosyl-beta-D-glucopyranoside group. (Chemical Entities of Biological Interest Ontology, CHEBI_67989)
Link: http://ctdbase.org/detail.go?type=chem&acc=C442759
